Organism: Homo sapiens
Source: miEAA, GO Annotations indirect mature

microRNAs (154):
hsa-miR-100-5p, hsa-miR-101-3p, hsa-miR-106a-5p, hsa-miR-106b-5p, hsa-miR-10a-5p, hsa-miR-10b-5p, hsa-miR-124-3p, hsa-miR-125b-5p, hsa-miR-1277-5p, hsa-miR-129-5p, hsa-miR-1298-5p, hsa-miR-130a-3p, hsa-miR-130b-3p, hsa-miR-132-3p, hsa-miR-142-3p, hsa-miR-144-3p, hsa-miR-155-5p, hsa-miR-16-1-3p, hsa-miR-17-5p, hsa-miR-183-5p, hsa-miR-186-5p, hsa-miR-190a-3p, hsa-miR-19a-3p, hsa-miR-19b-3p, hsa-miR-200b-3p,
hsa-miR-200c-3p, hsa-miR-203a-3p, hsa-miR-205-5p, hsa-miR-20a-5p, hsa-miR-20b-5p, hsa-miR-212-3p, hsa-miR-218-5p, hsa-miR-221-3p, hsa-miR-2278, hsa-miR-2467-5p, hsa-miR-26a-1-3p, hsa-miR-26a-5p, hsa-miR-26b-5p, hsa-miR-301a-3p, hsa-miR-301b-3p, hsa-miR-3065-3p, hsa-miR-30a-5p, hsa-miR-3133, hsa-miR-3163, hsa-miR-3188, hsa-miR-32-5p, hsa-miR-320e, hsa-miR-329-5p, hsa-miR-335-5p, hsa-miR-33a-5p,
hsa-miR-33b-5p, hsa-miR-340-5p, hsa-miR-34a-5p, hsa-miR-3609, hsa-miR-3620-3p, hsa-miR-3658, hsa-miR-3662, hsa-miR-3664-3p, hsa-miR-3666, hsa-miR-3680-3p, hsa-miR-369-3p, hsa-miR-371a-5p, hsa-miR-371b-5p, hsa-miR-372-5p, hsa-miR-373-5p, hsa-miR-374a-5p, hsa-miR-374b-5p, hsa-miR-375-3p, hsa-miR-377-5p, hsa-miR-378a-3p, hsa-miR-3924, hsa-miR-3975, hsa-miR-410-3p, hsa-miR-429, hsa-miR-4295,
hsa-miR-4316, hsa-miR-4468, hsa-miR-4476, hsa-miR-4477a, hsa-miR-448, hsa-miR-450b-5p, hsa-miR-4511, hsa-miR-454-3p, hsa-miR-4698, hsa-miR-4727-5p, hsa-miR-4766-5p, hsa-miR-4769-3p, hsa-miR-4789-3p, hsa-miR-484, hsa-miR-485-5p, hsa-miR-5001-3p, hsa-miR-5011-5p, hsa-miR-507, hsa-miR-518a-5p, hsa-miR-5197-3p, hsa-miR-519a-3p, hsa-miR-519b-3p, hsa-miR-519c-3p, hsa-miR-519d-3p, hsa-miR-526b-3p,
hsa-miR-527, hsa-miR-544a, hsa-miR-548ac, hsa-miR-548ae-3p, hsa-miR-548ah-3p, hsa-miR-548ah-5p, hsa-miR-548aj-3p, hsa-miR-548am-3p, hsa-miR-548aq-3p, hsa-miR-548az-5p, hsa-miR-548bb-3p, hsa-miR-548d-3p, hsa-miR-548h-3p, hsa-miR-548j-3p, hsa-miR-548q, hsa-miR-548t-5p, hsa-miR-548x-3p, hsa-miR-548z, hsa-miR-551b-5p, hsa-miR-557, hsa-miR-5582-3p, hsa-miR-5582-5p, hsa-miR-5692b, hsa-miR-5692c, hsa-miR-578,
hsa-miR-580-5p, hsa-miR-586, hsa-miR-593-3p, hsa-miR-605-3p, hsa-miR-6086, hsa-miR-616-5p, hsa-miR-6507-5p, hsa-miR-655-5p, hsa-miR-6715a-3p, hsa-miR-6715b-3p, hsa-miR-6738-3p, hsa-miR-6817-5p, hsa-miR-6818-3p, hsa-miR-6849-3p, hsa-miR-6858-3p, hsa-miR-6871-3p, hsa-miR-6876-5p, hsa-miR-6884-5p, hsa-miR-6895-3p, hsa-miR-8063, hsa-miR-8084, hsa-miR-8485, hsa-miR-873-5p, hsa-miR-92a-3p, hsa-miR-92b-3p,
hsa-miR-93-3p, hsa-miR-93-5p, hsa-miR-935, hsa-miR-96-3p

microRNA set: long-chain fatty-acyl-CoA metabolic process (GO:0035336)
